# Neonatal thrombocytopenia (disorder)

Organism: Homo sapiens
Source: Enrichr library DisGeNET
Set type: genes associated with a disease
Resource: https://www.disgenet.org

Genes (14):
CACNB2, CD36, DNAAF3, DNAH5, DNAI1, GP9, HPSE, ITGA2B, PCBD1, PGAP3, PLA2G1B, PLA2G2A, PLA2G6, PRH2
